Relations of Homo sapiens CLGN in MSigDB transcription factor motif sets, through Pathway Commons

CLGN has its expression controlled by FOXF2; NRF1.